Organism: Homo sapiens
Source: Human Phenotype Ontology gene annotations

Genes with this phenotype in their diseases (10):
- F10 (coagulation factor X): Congenital factor X deficiency (ORPHA:328, occasional)
- F13A1 (coagulation factor XIII A chain): Congenital factor XIII deficiency (ORPHA:331, very frequent); factor XIII, A subunit, deficiency of (OMIM:613225, 2/2)
- F13B (coagulation factor XIII B chain): Congenital factor XIII deficiency (ORPHA:331, very frequent); factor XIII, b subunit, deficiency of (OMIM:613235, 1/2)
- F2 (coagulation factor II, thrombin): Congenital factor II deficiency (ORPHA:325, occasional)
- FGA (fibrinogen alpha chain): congenital afibrinogenemia (OMIM:202400, 4/10)
- FGB (fibrinogen beta chain): congenital afibrinogenemia (OMIM:202400, 4/10)
- FGG (fibrinogen gamma chain): congenital afibrinogenemia (OMIM:202400, 4/10)
- GGCX (gamma-glutamyl carboxylase): Hereditary combined deficiency of vitamin K-dependent clotting factors (ORPHA:98434, very rare)
- SERPINF2 (serpin family F member 2): Congenital alpha2-antiplasmin deficiency (ORPHA:79, occasional)
- VKORC1 (vitamin K epoxide reductase complex subunit 1): Hereditary combined deficiency of vitamin K-dependent clotting factors (ORPHA:98434, very rare)

Phenotype: Abnormal umbilical stump bleeding
Abnormal bleeding of the umbilical stump following separation of the cord at approximately 7-10 days after birth.
Identifier: HP:0011884
Parent terms: is a Abnormal bleeding
